cyclin D2-CDK6 complex
Homo sapiens, Gene Ontology annotations

A protein complex consisting of cyclin D2 and cyclin-dependent kinase 6 (CDK6). Cyclins are characterized by periodicity in protein abundance throughout the cell cycle. Cyclin-dependent kinases represent a family of serine/threonine protein kinases that become active upon binding to a cyclin regulatory partner.

Identifier: GO:0097132
Parent terms: is a cyclin-dependent protein kinase holoenzyme complex
Aspect: cellular component
Evidence codes: IEA electronic annotation

Genes annotated directly (1):
- CDK6 (cyclin dependent kinase 6): part of, IEA
